# late-adult onset retinitis pigmentosa

Organism: Homo sapiens
Source: GenCC gene-disease validity submissions

Genes (1):
- PLA2G5 (phospholipase A2 group V): limited (autosomal recessive, Franklin by Genoox) PMID:26306921

Identifier: MONDO:0009984
